Organism: Caenorhabditis elegans
Source: Alliance of Genome Resources disease annotations
Evidence codes: IEA electronic annotation

Associated genes (2):
- fat-3 (Delta(6)-fatty-acid desaturase fat-3;Fatty acid desaturase domain-containing protein): implicated via orthology, IEA based on Fads2 (Rno)
- fat-4 (Delta(5) fatty acid desaturase fat-4): implicated via orthology, IEA based on Fads2 (Rno)

Disease: discrete subaortic stenosis
A type of constriction that is caused by the presence of a fibrous ring (discrete type) below the AORTIC VALVE, anywhere between the aortic valve and the MITRAL VALVE. It is characterized by restricted outflow from the LEFT VENTRICLE into the AORTA.
Identifier: DOID:5804
Synonyms: discrete subaortic stenoses
Parent terms: is a subvalvular aortic stenosis
